Organism: Homo sapiens
Source: Harmonizome dataset DrugBank Drug Targets
Set type: drug
Association: protein-drug associations by manual literature curation
Measurement: association by literature curation

Genes (14):
- POLE3 (DNA polymerase epsilon 3, accessory subunit)
- POLE4 (DNA polymerase epsilon 4, accessory subunit)
- SLC22A2 (solute carrier family 22 member 2)
- SLC28A3 (solute carrier family 28 member 3)
- RRM2B (ribonucleotide reductase regulatory TP53 inducible subunit M2B)
- POLE2 (DNA polymerase epsilon 2, accessory subunit)
- POLA1 (DNA polymerase alpha 1, catalytic subunit)
- RRM1 (ribonucleotide reductase catalytic subunit M1)
- RRM2 (ribonucleotide reductase regulatory subunit M2)
- SLC22A1 (solute carrier family 22 member 1)
- ABCG2 (ATP binding cassette subfamily G member 2 (JR blood group))
- POLE (DNA polymerase epsilon, catalytic subunit)
- DCK (deoxycytidine kinase)
- PNP (purine nucleoside phosphorylase)

Gene set: Cladribine
2'-Deoxyadenosine in which the hydrogen at position 2 on the purine ring has been substituted by chlorine. It inhibits the synthesis and repair of DNA, particularly in lymphocytes and monocytes, and is used as an antimetabolite antineoplastic drug for the treatment of lymphoid malignancies including hairy-cell leukaemia and chronic lymphocytic leukaemia. (Chemical Entities of Biological Interest Ontology, CHEBI_567361)
Link: http://www.drugbank.ca/drugs/DB00242
